Organism: Homo sapiens
Source: Enrichr library PheWeb 2019
Set type: genes mapped to variants associated with a trait
Resource: http://pheweb.sph.umich.edu/

Genes (21):
SLC12A5, FAM181B, NDST4, ALDH1A2, SOX8, IL22RA2, MTUS1, ZNF335, HS6ST3, CXXC5, TENM3, SORCS1, RP11-116D17.1, AC019294.1, DUSP22, DNAH5, MED13L, REST, AQP9, POTED, MMP9

Set: Difficulty in walking
